ATP synthesis coupled electron transport
Escherichia coli K-12, Gene Ontology annotations

The transfer of electrons through a series of electron donors and acceptors, generating energy that is ultimately used for synthesis of ATP.

Identifier: GO:0042773
Parent terms: is a respiratory electron transport chain; part of oxidative phosphorylation
Aspect: biological process
Evidence codes: IBA biological aspect of ancestor; IEA electronic annotation

Genes annotated directly (1):
- cyoA (cytochrome bo3 subunit 2): involved in, IBA

Genes annotated directly: involved in, IEA (8):
hycC, hyfB, hyfD, nuoG, nuoK, nuoL, nuoM, nuoN
